Organism: Homo sapiens
Source: Harmonizome dataset HuGE Navigator Gene-Phenotype Associations
Set type: phenotype
Association: gene-phenotype associations by automated GWAS curation
Measurement: genetic association by text-mining

Genes (12):
ACE, ACTA2, COL3A1, FBN1, IL1A, IL1B, IL1RN, MMP9, MTHFR, SMAD3, TGFBR1, TGFBR2

Set: Aortic Aneurysm
An aortic disease that is characterized by an enlargement (dilation) of the aorta to greater than 1.5 times normal size. (Human Disease Ontology, DOID_3627)
